Organism: Homo sapiens
Source: miEAA, miRTarBase mature

microRNAs (73):
- hsa-let-7a-5p
- hsa-miR-100-5p
- hsa-miR-106a-3p
- hsa-miR-10a-5p
- hsa-miR-10b-5p
- hsa-miR-122-5p
- hsa-miR-1266-5p
- hsa-miR-1277-5p
- hsa-miR-1285-3p
- hsa-miR-130a-3p
- hsa-miR-130b-3p
- hsa-miR-17-5p
- hsa-miR-1827
- hsa-miR-183-5p
- hsa-miR-196a-3p
- hsa-miR-203b-3p
- hsa-miR-216a-5p
- hsa-miR-27b-3p
- hsa-miR-301a-3p
- hsa-miR-301b-3p
- hsa-miR-3065-5p
- hsa-miR-3119
- hsa-miR-3135b
- hsa-miR-3173-3p
- hsa-miR-3187-5p
- hsa-miR-339-5p
- hsa-miR-3609
- hsa-miR-3652
- hsa-miR-3664-3p
- hsa-miR-3666
- hsa-miR-3924
- hsa-miR-423-5p
- hsa-miR-4295
- hsa-miR-4330
- hsa-miR-4421
- hsa-miR-4428
- hsa-miR-4430
- hsa-miR-4518
- hsa-miR-454-3p
- hsa-miR-455-3p
- hsa-miR-4680-5p
- hsa-miR-488-3p
- hsa-miR-496
- hsa-miR-504-3p
- hsa-miR-5189-5p
- hsa-miR-5197-5p
- hsa-miR-520g-3p
- hsa-miR-520h
- hsa-miR-548ah-5p
- hsa-miR-548l
- hsa-miR-5699-3p
- hsa-miR-593-3p
- hsa-miR-612
- hsa-miR-6504-3p
- hsa-miR-6512-3p
- hsa-miR-661
- hsa-miR-6720-5p
- hsa-miR-6732-3p
- hsa-miR-6736-3p
- hsa-miR-6787-3p
- hsa-miR-6800-3p
- hsa-miR-6817-3p
- hsa-miR-6818-3p
- hsa-miR-6849-3p
- hsa-miR-6860
- hsa-miR-6873-3p
- hsa-miR-6891-5p
- hsa-miR-6895-3p
- hsa-miR-7110-3p
- hsa-miR-7158-3p
- hsa-miR-766-3p
- hsa-miR-92a-3p
- hsa-miR-939-3p

microRNA set: RPS15A
